Organism: Danio rerio
Source: FishEnrichr library GO Biological Process GeneRIF Predicted zscore
Set type: genes predicted for the term from their co-expression with genes already linked to it

Genes (79):
psenen, nkx2.2a, naca, myh11a, glrx3, atoh8, bmp16, emx2, cav3, fam53b, sox11a, rtn4a, pitx3, psmd10, dhfr, gar1, pbx4, rps19, nop10, cdk1, rpl22l1, mcc, uqcrb, arf1, arf5,
tnnt2c, rap1aa, rln1, dla, rpl36, aurkb, tmsb4x, znf143b, ube2ia, slc30a10, apln, cnpy1, meox1, tal1, her8a, otpb, hsf4, ascl1a, gemin2, rpl22, olig4, utp25, crabp2a, selenoh, metap2b,
naa10, nxt2, smad2, smo, cenpw, hspb1, ryk, pmm2, ripply1, zfpm1, neurog1, cdkn1ca, dbx1b, mos, pgrmc1, heatr1, nqo1, foxg1a, ruvbl1, snw1, tars1, smad1, gpx4b, gata2a, fgf8a,
gfi1b, dpy30, hoxd4a, tbx2a

Set: regulation of gene silencing by miRNA (GO:0060964)
